Disease: YOU-HOOVER-FONG SYNDROME
Species: Homo sapiens
Database: Rat Genome Database disease ontology annotations
Description: This is a disorder characterized by severely delayed global development, microcephaly, abnormal balance and movement.
Identifier: DOID:9008826
Synonyms: TELO2-RELATED CONDITION; TELO2-RELATED DISORDERS; TELO2-related intellectual disability-neurodevelopmental disorder; YHFS
Parent terms: is a syndrome; is a Multiple Abnormalities
Evidence codes: IAGP association of genotype and phenotype

Genes annotated directly (2):
- JMJD1C (jumonji domain containing 1C): IAGP from ClinVar PMID:25741868
- TELO2 (telomere maintenance 2): IAGP from ClinVar; IAGP from OMIM; IAGP from ClinVar PMID:17576681; 4 more
